# ZNF821 (zinc finger protein 821)

Organism: Homo sapiens
Source: ChEA3 tissue library, cervix
Content: genes co-expressed with the factor in samples of this tissue

Co-expressed genes (300):
ALKBH4 TAF7 CYP27A1 BRSK1 DHFR2 RP4-775C13.1 MIP CSRP3 RP11-436J20.1 TIGD6 ANKRD53 NRG3 PEX39 RP11-119F7.3 RPS11P5 POLR3GL H2BC19P AF131216.1 KRT8P42 IGHVII-44-3 RP11-422P24.9 SAT2 RP11-317B17.3 CFAP57 PCDHGA9
ZMYND12 RP11-244E17.1 TXLNB MED26 CLIP3 MRAS MARCKSL1 HHAT RP13-585F24.1 SYF2 MAGEA2B MITF DOK6 TMEM95 NTRK1 CPA2 IRGM CRIPTOP7 JMJD6 IFITM9P TSSK6 UBBP1 ZBED8L ADAM24P C18ORF21
UNC45B VPS26B RP11-248E9.7 TMOD4 CD300LB TMEM150C HELQ FOLH1 ZNF304 FAIM2 HSD17B14 GOLGA6L7 STK16 ZSCAN26 TSNAX-DISC1 ST3GAL3 RP11-505K9.3 ZNF143 YIPF3 ZNF576 TPI1P2 CH17-53B9.4 RP11-889L3.1 RP11-745A24.3 RP11-305E17.4
TREHP1 COMMD5 VAT1 AL358852.1 FMO4 DCX RPL12P21 DIS3L2P1 GDF9 CEBPE RP11-864G5.7 TMT1AP1 FFAR1 AKNAD1 RAB13 RPS4XP7 AZI2 GTF2F1 RPL21P121 AQP2 NNAT NANOS3 STX16-NPEPL1 TCF21 FAM86MP
IFFO1 EXTL2 PRX SLC7A14 AC073063.10 RNF151 RP11-400K9.1 RP5-1028K7.3 ZNF668 RPS4XP20 PKMP3 HMBS CES1P2 OR8B9P SERP2 TRIM58 GPATCH3 LL0XNC01-39B3.1 PURG SSR1P2 ZPLD1 PCP2 RPS15AP11 MAD2L1BP FABP3
FAM133CP C6orf52 RP11-200A13.3 S100A1 MEIS3 SINHCAFP2 ZNF830 YBEY MICU1 PKIG PHYH RP11-1012A1.4 TOB2P1 HIGD2B AP001187.11 OR10J6P DOC2GP SLC17A5 AOX2P H2BC1 RAB41 OR13E1P TMEFF1 RNF183 NLGN1
MAGED4B RP11-697E2.6 GLB1L STON1 PMEL ANKRD34B NUDT10 NOA1 TTLL13 DNM1P38 RP11-548K12.6 SLC2A14 FSHR ZAR1L UFSP1 AMPH RPL3L TMEM215 RBM15B TMOD1 LRCH2 H2BC16P WDR38 CRACD TMEM35A
ZNF502 HIGD1AP5 ARNT2 PLSCR2 TMEM238 H1-12P MAGED4 GPX4 TMPRSS12 RP11-434D2.9 FAM78B H2AC1 C12orf57 BHLHE41 NENFP1 NAP1L3 LRRC73 CHCT1 H4C10P RBMXP4 PIK3IP1 SHLD3 TSGA10IP ALDH1A1 CSGALNACT2
CALR3 RECK NIFKP6 GSTA4 CTSK MTCL3 DNAJC30 SPHKAP ANKRD54 BNC2 RP11-109L13.5 HOXD13 DDX28 GSC VAT1L FAM131B FBXO47 RCN3 DOK5 BRINP1 PAOX CDO1 RP11-15E18.5 SNX9 MMP2
HSD11B1 TULP1 RP11-1109M24.12 RP11-408I18.9 GRM1 RPS2P6 PCDHGA12 LUM MARCHF10 RP11-133K1.1 TRPA1 KCND2 PPP1R27 SNAPIN UBXN1 CCDC178 SRRM5 ASTN1 SOWAHA TMPOP2 EEF1DP1 RP11-461G12.2 ADGRF3 ARHGAP20 VPS37D
RP11-51F16.8 RP11-640M9.4 RP11-293D9.2 B3GALT4 ADAM30 LOC100421166 DENND2A RPS3AP54 SNRPEP6 MTCO1P53 MEX3B CICP19 FDCSP UCP1 RP11-876N24.1 AC090958.1 RP4-792G4.3 MTATP8P2 UBTFL8 RPL7P45 AC073072.1 DCN NPM1P52 CHRM4 SBK1
CIR1P1 SRSF10P1 RP11-40H20.5 RP11-703I16.3 CIMAP1A RP1-95L4.3 AC111155.1 BMP3 RPL7P8 HOXD12 MRPL53 CTA-215D11.4 RXFP1 ENTHD1 ABCA6 BECN1 INPP5D RPS26P28 LEAP2 RP11-214N15.5 C1QTNF5 ZNF408 ZNF521 FAM169BP AC006994.3
